Organism: Homo sapiens
Source: Harmonizome dataset HMDB Metabolites of Enzymes
Set type: metabolite
Association: protein-metabolite associations by manual literature curation
Measurement: association by literature curation

Genes (42):
PEBP1, PLD1, PLSCR3, ATP10D, ATP8B2, PLSCR1, ATP8B4, PLA2G1B, ATP11A, PLD2, NAPEPLD, ATP10A, PLA2G6, PLSCR2, PLA2G2F, ATP8A1, PLSCR5, PLA2G5, PLD4, PLA2G12B, PISD, PLA2G10, CEPT1, PLA2G2E, PEBP4,
ATP8B1, ATP8A2, PEMT, ATP8B3, PLA2G2D, PLD3, PLSCR4, ATP9A, ATP11C, SELENOI, ABHD4, PLA2G4B, ATP11B, PLTP, PLA2G4A, ATP10B, PLA2G3

Gene list: PE(18:4(6Z,9Z,12Z,15Z)/18:4(6Z,9Z,12Z,15Z))
Link: http://www.hmdb.ca/metabolites/HMDB09195
